# Glutamatergic neurons, Brain

Organism: Homo sapiens
Source: ScType database
Tissue: Brain

Expressed markers (7):
GRIN2B, SLC17A6, GRIN2A, GRIN1, GLS, GLUL, SLC17A7
